Transcription factor: ZNF90 (zinc finger protein 90)
Species: Homo sapiens
Database: ChEA3 tissue library, retina
Content: genes co-expressed with the factor in samples of this tissue

Co-expressed genes (300):
ORC6, HNRNPA1P36, SNX22, P2RX5-TAX1BP3, NPM1P36, CHEK2, MMACHC, ANAPC7, HSPD1P6, UTP6, SNRPD1, FCF1, AC006026.9, GNL2, TPM3P1, RP11-164C12.1, EEF1E1, TSEN15, WDR12, SLA2, MRPL3, RP11-204C16.4, COA1, KRABD4, RPLP0P2,
TEX10, ATG10, EIF4A2P4, RP5-1099D15.1, ZPR1, RP11-791G16.2, CEP152, DCAF13, NACA4P, GPT2, TIMM50, RP11-307P22.1, NPM1P21, GAPDHP72, HNRNPA1P10, ZNF813, SKA1, TATDN1, ZNF321P, WDR3, VPS35P1, HMGB1P11, RPS3AP49, CTC-451P13.1, ZNF492,
HSP90AB6P, EIF5AL1, FANCD2, HSP90AA2P, SEH1L, DLEC1, ZNF714, NIFK, MITD1, ZNF567, HNRNPCP10, NPM1P39, ZNF850, NAT10, HNRNPA1P39, ZNF724, NPM1P14, ZNF100, HNRNPA1P6, ALG13, CHAF1B, RP11-131O15.2, TUBA4B, HSP90AB3P, DOC2A,
HAUS8, CNTD1, POLR3K, CENATAC, RPL7P4, DBF4B, EIF4A1P6, CDC42P2, ADH5P4, RPUSD4, NPM1P42, MTND6P3, NLE1, ZNF726, DDX55, PIGL, RFT1, HNRNPA1P22, MED15P9, RP11-316K19.3, HNRNPA1P46, RP11-404O13.4, HNRNPA3P6, RP3-454G6.2, ZNF486,
POTEKP, RABEPK, SNX5, PAXIP1, STARD3NL, CTC-479C5.12, HNRNPA1P18, SPRYD4, NKAP, CSNK2A2, MTCO1P53, ZNF431, DNAJA1P3, ZNF826P, UMPS, FAAP24, NBPF3, SSBP1, CXorf38, NFKBID, MRE11P1, RPL9P32, RPL21P2, ZNF215, FCHSD1,
HMGB1P12, TRNT1, RP5-867C24.1, ARPC3P5, HNRNPA1P53, SEC11B, RP11-488L18.1, PSMC1P10, ZNF7, CFL1P2, TNFRSF13C, INIP, GAPDHP61, RANP5, KRT8P31, CHEK1, GAPDHP44, HSPD1P1, HSP90AA5P, CYRIB, GAPDHP21, SF3A3P1, HMGB1P24, NMNAT1, MTFMT,
DHODH, NME6, CCT6P4, LTO1, RP11-330L19.2, COQ6, RP11-447H19.1, GTF2H2, IMMTP1, SPA17, PPHLN1, RNASEH2B, NDUFAF5, PDE4DIPP4, ZNF85, RBM28, CTC-425K20.1, SPATA33, ADAT2, GINS3, CTD-2061E19.1, PTRH2, CLEC2D, BZW1P1, BET1,
DEPDC1B, RP11-543B16.2, SCO1, CTD-2620I22.2, ZNF66, CCT5P2, RP11-2G17.1, XRCC6P1, DNASE1, ZNF621, DNTTIP2, AC138517.4, RP11-624L12.1, RPL6P30, HNRNPA1P9, RPL5P25, CNTNAP3B, RAD51C, RPL17-C18orf32, RRP15, CTD-2315A10.2, RP11-572F4.1, CBX3P9, HNRNPKP1, EEF1A1P10,
ALDH8A1, COA8, KRT8P45, AC087499.5, HNRNPA1P62, ADGRE1, PAX9, RP11-405L18.4, CTD-2542C24.2, HNRNPA1P61, HEATR3, RP11-553N16.1, TIPIN, EEF1B2P4, CDC42P6, CWF19L1, PHAF1, RP11-570G20.1, ZNF430, EEF1A1P7, COA7, EME1, MTCYBP18, RP11-382N13.3, KRT18P18,
AC079753.5, ZCCHC8, EIF4BP9, MTND4P24, BTF3P4, RP11-7D5.2, CKS1B, RPS15AP40, RPL5P15, MTERF1, PSMD8P1, RP3-449O17.1, RPL23AP37, KNOP1, ZNF284, EIF2S2P4, HNRNPA1P35, HNRNPA1P15, AC010287.1, HNRNPA1P60, AC009413.2, PNPT1, RP11-462L8.2, HNRNPA1P50, PTCD1,
RPL21P122, CTD-2369P2.10, RP11-804M7.1, RP11-69M1.3, SRP72P1, PMFBP1, METTL8, SLFN13, RP11-956J14.2, MRPL22, EEF1A1P25, NPM1P24, AGO2, RP11-490K7.1, CENPL, RPL5P29, LLPH, EEF1A1P12, QTRT2, TUBBP1, SETP14, RPS6P25, RP11-941H19.2, ZNHIT3, PKMP5,
AC016739.2, LDHBP2, ZNF101, GSDMB, AC010522.1, RPS3AP43, NUP37, CTD-2213F21.1, HDAC8, ACTG1P9, SLC35D4, RPL7P32, ARF4P1, SMG1P7, MTBP, NPM1P5, RPL10AP3, AC026271.5, HNRNPA1P25, EP400P1, HNRNPH1P3, RPL5P35, CTD-2132N18.3, RPL6P25, ZNF766
